synaptonemal complex organization
Gallus gallus, Gene Ontology annotations

A process that is carried out at the cellular level which results in the assembly, arrangement of constituent parts, or disassembly of a synaptonemal complex. A synaptonemal complex is a proteinaceous scaffold formed between homologous chromosomes during meiosis.

Identifier: GO:0070193
Synonyms: synaptonemal complex organisation
Parent terms: is a chromosome organization
Child terms with annotated genes: synaptonemal complex assembly (10)
Aspect: biological process
Evidence codes: IEA electronic annotation

Genes annotated directly (1):
- FBXO47 (F-box protein 47): involved in, IEA

Further genes annotated to more specific terms (10):
- C1orf146 (C1orf146 homolog)
- HORMAD1 (HORMA domain containing 1)
- HORMAD2 (HORMA domain containing 2)
- MEIOC (meiosis specific with coiled-coil domain)
- SHOC1 (shortage in chiasmata 1)
- SYCE2 (synaptonemal complex central element protein 2)
- SYCE3 (synaptonemal complex central element protein 3)
- SYCP1 (synaptonemal complex protein 1)
- TEX11 (testis expressed 11)
- TRIP13 (thyroid hormone receptor interactor 13)
